Organism: Homo sapiens
Source: DSigDB
Evidence: approved drug, PubChem bioassay activity

Targets (1):
- DRD3 (dopamine receptor D3)

Compound: Acetrizoic acid
